Organism: Homo sapiens
Source: CellMarker 2.0
Tissue: Stomach
Condition: Gastric Cancer

Marker genes (22):
- PHF10 (PHD finger protein 10): experiment (PMID 34054812)
- ATF2 (activating transcription factor 2): experiment (PMID 34054812)
- FRYL (FRY like transcription coactivator): experiment (PMID 34054812)
- UBE2L3 (ubiquitin conjugating enzyme E2 L3): experiment (PMID 34054812)
- SEC24C (SEC24 homolog C, COPII component): experiment (PMID 34054812)
- FAM111A (FAM111 trypsin like peptidase A): experiment (PMID 34054812)
- BATF (basic leucine zipper ATF-like transcription factor): experiment (PMID 34054812)
- ANP32B (acidic nuclear phosphoprotein 32 family member B): experiment (PMID 34054812)
- SRSF10 (serine and arginine rich splicing factor 10): reported as FUSIP1; experiment (PMID 34054812)
- GOLGA8A (golgin A8 family member A): experiment (PMID 34054812)
- LRBA (LPS responsive beige-like anchor protein): experiment (PMID 34054812)
- ITM2A (integral membrane protein 2A): experiment (PMID 34054812)
- BORA (BORA aurora kinase A activator): reported as C13orf34; experiment (PMID 34054812)
- SLC25A12 (solute carrier family 25 member 12): experiment (PMID 34054812)
- DDX50 (DExD-box helicase 50): experiment (PMID 34054812)
- NAP1L4 (nucleosome assembly protein 1 like 4): experiment (PMID 34054812)
- ASF1A (anti-silencing function 1A histone chaperone): experiment (PMID 34054812)
- NUP107 (nucleoporin 107): experiment (PMID 34054812)
- ICOS (inducible T cell costimulator): experiment (PMID 34054812)
- CD28 (CD28 molecule): experiment (PMID 34054812)
- RPA1 (replication protein A1): experiment (PMID 34054812)
- PPP2R5C (protein phosphatase 2 regulatory subunit B'gamma): experiment (PMID 34054812)

Cell type: T helper(Th) cell, Stomach, Gastric Cancer
Papers: Immune Landscape of Gastric Carcinoma Tumor Microenvironment Identifies a Peritoneal Relapse Relevant Immune Signature. Frontiers in immunology 2021 (PMID 34054812)
